Relations of Homo sapiens AKAP14 in curated interaction databases, through Pathway Commons

AKAP14 interacts with ARL5B (IntAct/BioGRID) [PMID 26186194, 28514442]; ATP1A3 (BioGRID) [PMID 26186194]; DPY30 (IntAct/BioGRID) [PMID 32296183]; EFCAB7 (IntAct/BioGRID) [PMID 26186194, 28514442, 33961781]; FBXO7 (BioGRID) [PMID 27503909]; MYCBP (IntAct) [PMID 12223483]; OCIAD1 (IntAct/BioGRID) [PMID 26186194, 28514442, 33961781]; PDCD11 (BioGRID) [PMID 33961781]; PRKACA (IntAct/BioGRID/HPRD) [PMID 12475942, 26186194, 28514442, 33961781]; PRKACB (IntAct/BioGRID) [PMID 26186194, 28514442, 33961781]; PRKACG (IntAct/BioGRID) [PMID 26186194, 28514442, 33961781]; PRKAR1B (IntAct/BioGRID) [PMID 32296183]; PRKAR2A (IntAct/BioGRID/HPRD) [PMID 12475942, 26186194, 28514442, 32296183, 33961781]; PRKAR2B (IntAct/BioGRID/HPRD) [PMID 12475942, 26186194, 28514442, 32296183, 33961781]; PRKN (BioGRID) [PMID 35509820]; ROPN1 (IntAct/BioGRID) [PMID 32296183]; ROPN1L (IntAct/BioGRID) [PMID 32296183]; SPA17 (IntAct/BioGRID) [PMID 26186194, 28514442, 33961781]; SYNJ2BP (IntAct/BioGRID) [PMID 26186194, 28514442, 33961781].